Gene list: Invasive meningococcal disease
Species: Homo sapiens
Database: Enrichr library DisGeNET
Set type: genes associated with a disease
Resource: https://www.disgenet.org

Genes (9):
CD14, CFH, CSF2, IL6, LAMC2, MBL2, MYRF, ST11, TLR4
